Organism: Bos taurus
Source: Gene Ontology annotations
Aspect: molecular function
Evidence codes: IEA electronic annotation

Genes annotated directly (1):
- OGA (O-GlcNAcase): enables, IEA

GO term: [protein]-3-O-(N-acetyl-D-glucosaminyl)-L-serine/L-threonine O-N-acetyl-alpha-D-glucosaminase activity
Catalysis of the reaction: 3-O-(N-acetyl-beta-D-glucosaminyl)-L-seryl/L-threonyl-[protein] + H2O = L-seryl//L-threonyl-[protein] + N-acetyl-D-glucosamine.
Identifier: GO:0102571
Parent terms: is a hydrolase activity, hydrolyzing O-glycosyl compounds; is a catalytic activity, acting on a protein
